# peritoneal mesothelioma

Organism: Mus musculus
Source: Alliance of Genome Resources disease annotations
Evidence codes: IEA electronic annotation

A peritoneum cancer that develops from cells of the mesothelium and is located in the peritoneum.

Associated genes (1):
- Traf7 (TNF receptor-associated factor 7): implicated via orthology, IEA based on TRAF7 (Hsa)

Identifier: DOID:1788
Synonyms: advanced malignant mesothelioma of peritoneum; advanced malignant peritoneal mesothelioma; malignant mesothelioma of peritoneum; malignant peritoneal mesothelioma
Parent terms: is a peritoneum cancer; is a malignant mesothelioma
